Set: Ornithinemia
Species: Homo sapiens
Database: Enrichr library Rare Diseases AutoRIF Gene Lists
Set type: genes associated with a disease
Resource: https://amp.pharm.mssm.edu/geneshot/

Genes (43):
CAST, STRADA, LAT2, SLC6A8, ICAM1, FGFR2, GAMT, CIT, GAA, PRODH, ABCA4, SLC25A15, PRPH, SLC7A8, SLCO2A1, C9, PCNA, NF1, MSC, SLC7A5, ABO, BCR, RPE65, LAT, ALDH4A1,
POLE, OAT, CRP, NUCLEOLIN, GATM, PDE6C, TYR, HRC, CGA, DKK1, SP1, NDP, VEGFA, TAT, RPE, ERG, CHM, ROM1
